Organism: Rattus norvegicus
Source: Rat Genome Database disease ontology annotations
Evidence codes: IEP expression pattern

Genes annotated directly (8):
- Serpina10 (serpin family A member 10): IEP PMID:29154080
- Dmd (dystrophin): IEP PMID:29154080
- Tgfbr2 (transforming growth factor, beta receptor 2): IEP PMID:29154080
- Pmp22 (peripheral myelin protein 22): IEP PMID:29154080
- Slit2 (slit guidance ligand 2): IEP PMID:29154080
- Errfi1 (ERBB receptor feedback inhibitor 1): IEP PMID:29154080
- Muc3a (mucin 3A, cell surface associated): IEP PMID:29154080
- Syt13 (synaptotagmin 13): IEP PMID:29154080

Disease: small intestine carcinoid neuroendocrine tumor
A neuroendocrine tumor that has material basis in cells of the neuroendocrine system and that is located in the small intestine.
Identifier: DOID:0050925
Parent terms: is a small intestine cancer; is a neuroendocrine tumor
